# vesicular gland

Organism: Homo sapiens
Source: Harmonizome dataset TISSUES Text-mining Tissue Protein Expression Evidence Scores
Set type: tissue
Association: protein-tissue associations from automated text-mining of biomedical literature
Measurement: association by text-mining

The vesicular gland is part of the male reproductive system. The vesicular gland contributes fluids, energy substrates, and buffers to semen. It can be found near the Coagulating gland, which also belongs to the reproductive system. (BRENDA Tissue and Enzyme Source Ontology, BTO_0003717)

Genes (35):
- CPQ (carboxypeptidase Q)
- PTGS1 (prostaglandin-endoperoxide synthase 1)
- BDH2 (3-hydroxybutyrate dehydrogenase 2)
- PTGS2 (prostaglandin-endoperoxide synthase 2)
- ALOX5 (arachidonate 5-lipoxygenase)
- HP (haptoglobin)
- REV1 (REV1 DNA directed polymerase)
- HPR (haptoglobin-related protein)
- SPSB1 (splA/ryanodine receptor domain and SOCS box containing 1)
- HOPX (HOP homeobox)
- PDHX (pyruvate dehydrogenase complex component X)
- DECR1 (2,4-dienoyl-CoA reductase 1)
- LAP3 (leucine aminopeptidase 3)
- TXN (thioredoxin)
- SRY (sex determining region Y)
- NGFR (nerve growth factor receptor)
- TBXAS1 (thromboxane A synthase 1)
- IFI30 (IFI30 lysosomal thiol reductase)
- ARSA (arylsulfatase A)
- GNRH1 (gonadotropin releasing hormone 1)
- GSS (glutathione synthetase)
- CAT (catalase)
- ENO1 (enolase 1)
- GPX5 (glutathione peroxidase 5)
- LHCGR (luteinizing hormone/choriogonadotropin receptor)
- LTF (lactotransferrin)
- GPX4 (glutathione peroxidase 4)
- GPX1 (glutathione peroxidase 1)
- RDH11 (retinol dehydrogenase 11)
- SOD2 (superoxide dismutase 2)
- INHA (inhibin subunit alpha)
- MSH6 (mutS homolog 6)
- SCGB1A1 (secretoglobin family 1A member 1)
- PER1 (period circadian regulator 1)
- ANPEP (alanyl aminopeptidase, membrane)
